GO term: organic phosphonate catabolic process
Species: Pseudomonas aeruginosa PAO1
Database: Gene Ontology annotations
Description: The chemical reactions and pathways resulting in the breakdown of phosphonates, any organic compound containing one or more C-PO(OH)2 or C-PO(OR)2 (with R=alkyl, aryl) groups. Catabolism of phosphonic acid itself, an inorganic compound without the biochemically relevant C-P bond, is not included.
Identifier: GO:0019700
Synonyms: phosphonate breakdown; phosphonate catabolism; phosphonate degradation
Parent terms: is a catabolic process; is a organic phosphonate metabolic process
Aspect: biological process
Evidence codes: IBA biological aspect of ancestor; IDA direct assay; IEA electronic annotation

Genes annotated directly (7):
- pqqB (coenzyme PQQ synthesis protein B): involved in, IBA
- phnX (phosphonoacetaldehyde hydrolase): involved in, IDA PMID:9332393; IEA
- PA3377 (hypothetical protein): involved in, IEA
- phnW (2-aminoethylphosphonate--pyruvate transaminase): involved in, IEA
- PA3374 (hypothetical protein): involved in, IEA
- PA3376 (phosphonate C-P lyase system protein PhnK): involved in, IBA
- PA3372 (carbon-phosphorus lyase complex accessory protein): involved in, IEA; IBA
